Organism: Homo sapiens
Source: Harmonizome
curated annotations of genes with molecular functions

## inositol phosphate phosphatase activity
Catalysis of the reaction: inositol phosphate(n) + H2O = inositol phosphate(n-1) + phosphate. This reaction is the removal of a phosphate group from an inositol phosphate. (Gene Ontology, GO_0052745)
Genes: IMPA1, INPP5K, MINPP1, OCRL

## histone H2B acetyltransferase activity
Genes: ATF2, EP300

## tripeptide transmembrane transporter activity
Genes: SLC15A1

## zinc efflux transmembrane transporter activity
Genes: SLC39A9

## vascular endothelial growth factor binding
Interacting selectively and non-covalently with a vascular endothelial growth factor. (Gene Ontology, GO_0038085)
Genes: FBXW7-AS1, KDR, NELL1, PDGFRA, PDGFRB

## histone H2B kinase activity
Genes: PRKAA1, PRKAA2

## isovaleryl-CoA dehydrogenase activity
Catalysis of the reaction: 3-methylbutanoyl-CoA + ETF = 3-methylbut-2-enoyl-CoA + reduced ETF. (Gene Ontology, GO_0008470)
Genes: IVD

## 3-deoxyglucosone dehydrogenase activity
Genes: ALDH1A1

## RNA strand annealing activity
Genes: DDX3X, FMR1, FXR1

## DNA-(abasic site) binding
Genes: APEX1

## phenylacetaldehyde dehydrogenase activity
Genes: ALDH2

## RNA 5'-methyltransferase activity
Genes: MEPCE

## chloride-activated potassium channel activity
Genes: KCNT2

## NAD DNA ADP-ribosyltransferase activity
Genes: PARP1, PARP2, PARP3

## RNA guanylyltransferase activity
Catalysis of the posttranscriptional addition of a guanyl residue to the 5' end of an RNA molecule. (Gene Ontology, GO_0008192)
Genes: RNGTT, THG1L

## glucose-6-phosphate dehydrogenase activity
Catalysis of the reaction: D-glucose 6-phosphate + NADP+ = D-glucono-1,5-lactone 6-phosphate + NADPH + H+. (Gene Ontology, GO_0004345)
Genes: G6PD, H6PD

## tocopherol omega-hydroxylase activity
Catalysis of the reaction: tocopherol + O2 + NADPH + H+ = 13'-hydroxy-tocopherol + NADP+ + H2O . (Gene Ontology, GO_0052870)
Genes: CYP4F2

## adenylylsulfatase activity
Genes: FHIT

## alpha-adrenergic receptor activity
Combining with epinephrine or norepinephrine to initiate a change in cell activity via activation of a G protein, with pharmacological characteristics of alpha-adrenergic receptors. (Gene Ontology, GO_0004936)
Genes: ADRA1B, ADRA1D, ADRA2A, ADRA2B, ADRA2C

## pentose transmembrane transporter activity
Genes: SLC5A1, SLC5A3

## L-iditol 2-dehydrogenase activity
Catalysis of the reaction: L-iditol + NAD+ = L-sorbose + NADH + H+. (Gene Ontology, GO_0003939)
Genes: SORD

## oxidative DNA demethylase activity
Catalysis of the removal of the methyl group from one or more nucleotides within a DNA molecule involving the oxidation (i.e. electron loss) of one or more atoms. (Gene Ontology, GO_0035516)
Genes: ALKBH1, ALKBH2, ALKBH3, ALKBH4, FTO

## glycerol-3-phosphatase activity
Genes: PGPEP1

## temperature-gated cation channel activity
Catalysis of the transmembrane transfer of a cation by a channel that opens in response to a temperature stimulus (e.g. exposure to a temperature range different than the optimal temperature for that organism). (Gene Ontology, GO_0097604)
Genes: KCNK4, TRPA1

## hypoxanthine dehydrogenase activity
Genes: SORD

## monosialoganglioside sialyltransferase activity
Catalysis of the reaction: D-galactosyl-N-acetyl-D-galactosaminyl-(N-acetylneuraminyl)-D-galactosyl-D-glucosylceramide + CMP-N-acetylneuraminate = N-acetylneuraminyl-D-galactosyl-N-acetyl-D-galactosaminyl-(N-acetylneuraminyl)-D-galactosyl-D-glucosylceramide + CMP. (Gene Ontology, GO_0047288)
Genes: ST3GAL2, ST3GAL4

## histone H3R2 methyltransferase activity
Catalysis of the reaction: S-adenosyl-L-methionine + (histone H3)-arginine (position 2) = S-adenosyl-L-homocysteine + (histone H3)-N-methyl-arginine (position 2). This reaction is the addition of a methyl group to arginine at position 2 of histone H3. (Gene Ontology, GO_0070611)
Genes: CARM1, PRMT6

## adenosylhomocysteinase activity
Catalysis of the reaction: S-adenosyl-L-homocysteine + H2O = adenosine + L-homocysteine. (Gene Ontology, GO_0004013)
Genes: AHCY, AHCYL1, AHCYL2

## histone decrotonylase activity
Genes: HDAC1, HDAC2, HDAC3, HDAC8, SIRT1

## phosphocholine phosphatase activity
Catalysis of the reaction: choline phosphate + H2O = choline + phosphate. (Gene Ontology, GO_0052731)
Genes: PHOSPHO1


Collection: GO Molecular Function Annotations 2023
